Organism: Drosophila melanogaster
Source: Alliance of Genome Resources disease annotations
Evidence codes: IEA electronic annotation

Associated genes (1):
- Coq7 (Coenzyme Q7): implicated via orthology, IEA based on CAT5 (Sce), COQ7 (Hsa)

Disease: primary coenzyme Q10 deficiency 8
A primary coenzyme Q10 deficiency that has material basis in an autosomal recessive mutation of the COQ7 gene on chromosome 16p12.3.
Identifier: DOID:0070245
Synonyms: coenzyme Q10 deficiency-8; COQ10D8
Parent terms: is a coenzyme Q10 deficiency disease
